Gene list: Absent Mature Ovarian Follicles MP:0001132
Species: Mus musculus
Database: Enrichr library MGI Mammalian Phenotype Level 4 2024
Set type: genes associated with a phenotype
Resource: http://www.informatics.jax.org/

Genes (34):
Apc Arid5b Cga CGB1 Csf2 Cyp27b1 Egr1 Esr1 Esr2 Ewsr1 Fads2 Fanca Foxl2 Fshb Fshr Fzd1 Gdf9 Gja1 Irs2 Kiss1 Kiss1r Kl Lhcgr Mcm8 Npc1
Spo11 Stra8 Syce3 Taf4b Tbpl2 Vdr Vgf Zcwpw1 Zglp1
